microRNA set: mir-5132
Organism: Rattus norvegicus
Source: miEAA, miRBase Family precursor

microRNAs (1):
rno-mir-5132
